Set: PMC5291205-srep41905-s3.xlsx-LPS Datasets gmx-Unnamed 2 IRF6
Species: Homo sapiens
Database: Enrichr library Rummagene transcription factors
Study: PMC5291205
Set type: gene sets mined from supplementary tables of open-access papers
Resource: https://rummagene.com/

Genes (401):
A2M ABCA1 ACKR3 ACOD1 ACP3 ACTG1 ADAMTS4 ADGRA1 ADGRD1 ADORA2B ADPRH ADRB2 AHRR AKAP12 ALDH1A3 ALG12 AMIGO2 ANKRD23 ANXA1 ANXA2 ANXA2P2 ANXA3 AOC2 APBA1 APCDD1
APEX1 ARID5A ARL2BP ARL5C ARRDC4 ASNS ASPRV1 ATG16L2 ATP2A2 ATP6V0A4 B3GALT1 BATF BCL3 BEAN1 BIRC2 BIRC3 BTG2 BTG4 CARMIL1 CASP4 CASP5 CASZ1 CCL17 CCL18 CCL2
CCL20 CCL3 CCL3L1 CCL3L3 CCL4 CCL4L1 CCL4L2 CCL5 CCL7 CCL8 CCNO CCR1 CD14 CD177 CD24 CD274 CD33 CD38 CD40 CD44 CDKN1A CELF3 CFTR CH25H CIDEC
CLDN14 CLDN15 CLEC4D CNTNAP1 COL4A1 COL6A3 COQ8B CPA1 CPNE8 CREB3L1 CRYBB3 CSF3 CSF3R CSRNP1 CSRP3 CTSG CTSL CTSV CXCL1 CXCL10 CXCL11 CXCL13 CXCL2 CXCL3 CXCL5
CXCL6 CXCL9 CXCR2 CYB561 CYTIP DAXX DDIT4 DENND2B DHX58 DNAJB9 DNAJC5B DNMT1 DUOXA2 DUSP14 DUSP8 DYDC2 EBI3 EDAR EDN1 EFHD2 EFNA1 EGR1 EGR2 EID1 EIF2AK2
ELF3 ELF5 ELMO1 EMILIN2 ENDOD1 ESR2 ETS2 F2RL2 FABP4 FARP1 FBXO31 FGR FLOT1 FLOT2 FNDC3B FOXO6 FZD4 GABRR1 GADD45B GADD45G GALC GALP GBP1 GBP2 GBP3
GBP5 GCNT2 GFPT1 GGA3 GLI3 GLIPR2 GLUD1 GLUD2 GNAT1 GOLPH3L GOLT1B GP2 GPR18 GPR183 GPR4 GPRC5B GZMB GZMH H1-1 H1-2 H1-8 HCAR2 HCAR3 HDC HEATR1
HESX1 HIF1A HK2 HMGCLL1 HOXC12 HSPA14 HSPA1L IFI44 IFIT1 IFIT1B IFIT2 IFIT3 IFITM5 IFNG IGFBP1 IKBKE IL10 IL17RA IL1A IL1B IL1R1 IL1R2 IL1RN IL31RA IL33
IL36G IL6 INHBB IRAK3 IRGM IRX2 ISG15 ISG20 ITPKC JMJD1C KCNE3 KDM3B KIF22 KLF6 KREMEN2 LAX1 LBP LCN2 LCP2 LGALS3 LIPH LITAF LRRC25 LRRC41 LRRC8E
LYSMD3 MAFK MAP3K6 MAP3K8 MAP4K4 MAPK6 MARCKSL1 MEFV MMP12 MMP13 MMP25 MMP7 MMP8 MMP9 MORN3 MPP2 MRAP MSI1 MT4 MX1 MX2 MXD1 MYD88 MYLK2 NAMPT
NCOA5 NEDD4L NFE2 NFIL3 NFKBIZ NOD2 NOS2 NPY NR4A1 NRG4 NSMAF NTS NUPR1 OASL OLR1 P2RY2 PAIP2 PARP9 PCSK5 PDE4B PDK4 PFKFB3 PFKFB4 PGLYRP1 PGM2
PID1 PKD1L1 PLAC8 PLAUR PLEK PLEKHA4 PNLIP POU3F3 PRG4 PROCR PRSS1 PRSS2 PRSS21 PRSS3 PRSS3P2 PTGIR PTGS2 PTPN1 PTPN2 PTPRN2 RABGEF1 RALGDS RAP1B RAP1BL RASIP1
RBM34 REG3G RELL1 RHOU RILPL1 RNASEH2A RND1 RNF213 ROR1 RPH3AL RPS6KA3 RRP12 RSAD2 RTP4 S100A8 S100A9 SACS SAMD9L SAMHD1 SAMSN1 SBNO2 SCARA5 SDSL SELE SERPINA7
SERPINB2 SERPINE1 SHISA5 SIDT1 SIGLEC6 SLAMF1 SLAMF7 SLC10A6 SLC15A3 SLC16A6 SLC25A25 SLC26A9 SLC2A6 SLC35F4 SLC38A2 SLC41A2 SLC43A1 SLC6A6 SLC7A6 SNCG SNX10 SOCS1 SOCS2 SOCS3 SOST
SOWAHC SPATA13 SPHK1 SPON1 SRGN STAT1 STEAP1 STEAP1B STEAP4 STX11 SYK SYNE2 SYNPO SYT12 TACC2 TAP1 TBX19 TEX101 TEX15 TGM1 TIFA TIMP1 TIPARP TLR2 TMC5
TMCO4 TNFAIP3 TNFRSF12A TNFRSF1A TNIP1 TOR3A TREX1 TRIM42 TTC12 TTLL1 TUBB6 TXNDC11 UBA7 UBD UGCG UPP1 USP18 USP41P UTP11 XDH ZBP1 ZC3H12A ZC3H7A ZDHHC15 ZFP42
ZPBP
